# nonalcoholic fatty liver disease

Organism: Homo sapiens
Source: Harmonizome dataset GAD Gene-Disease Associations
Set type: disease
Association: gene-disease associations curated from genetic association studies
Measurement: genetic association by data aggregation from genome-wide association and other genetic association studies

A term referring to fatty replacement of the hepatic parenchyma which is not related to alcohol use. (Experimental Factor Ontology, EFO_0003095)

Genes (19):
ACADL, ACADS, BCL11A, CACNA2D1, COL13A1, CRACR2A, EHBP1L1, FARP1, FDFT1, MACROD2, MAST4, PKDCC, PPID, RBFOX1, SEL1L3, SLC46A3, SLC9A9, ST8SIA1, TRIM44
